# cell migration involved in coronary angiogenesis

Organism: Canis lupus familiaris
Source: Gene Ontology annotations
Aspect: biological process
Evidence codes: IEA electronic annotation; ISS sequence or structural similarity

The orderly movement of a cell from one site to another that will contribute to the formation of new blood vessels in the heart from pre-existing blood vessels.

Genes annotated directly (1):
- PDGFRB (platelet derived growth factor receptor beta): involved in, IEA; ISS

Identifier: GO:0060981
Parent terms: is a cell migration involved in heart development; part of angiogenesis involved in coronary vascular morphogenesis
